LAMA4 (Homo sapiens): relations recorded in MSigDB transcription factor motif sets

LAMA4 has its expression controlled by FOXO4; LEF1; PGR; POU3F1; POU3F2; RXRB; TCF3.